# atrioventricular valve

Organism: Danio rerio
Source: ZFIN single-gene phenotypes, by affected structure or process
Aspect: zebrafish anatomy

The atrioventricular valve has four distinct leaflets oriented anterior, posterior, left, and right of the atrioventricular orifice.

Genes whose perturbation gives this phenotype (37):
- adap2 (ArfGAP with dual PH domains 2): (morphology) AB + MO1-adap2 ZDB-PUB-140513-180
- apc (APC regulator of WNT signaling pathway): (malformed) apc<hu745/hu745> ZDB-PUB-090422-15
- bcl9 (BCL9 transcription coactivator): (spatial pattern) bcl9<zh714/zh714>; ia5Tg ZDB-PUB-181028-1; (canonical Wnt signaling pathway involved in heart development process quality) bcl9<zh714/zh714>; ia5Tg ZDB-PUB-181028-1
- becn1 (beclin 1, autophagy related): (increased distribution) AB + MO2-becn1 ZDB-PUB-140321-6
- birc5a (baculoviral IAP repeat containing 5a): (amorphous) WT + MO1-birc5a ZDB-PUB-090330-14
- birc5b (baculoviral IAP repeat containing 5b): (decreased diameter) WT + MO1-birc5b ZDB-PUB-090330-14
- cald1b (caldesmon 1b): (aplastic) WT + MO1-cald1b ZDB-PUB-081114-14; (aplastic) WT + MO2-cald1b ZDB-PUB-081114-14
- fn1b (fibronectin 1b): (morphology) fn1b<sa553/sa553> ZDB-PUB-160526-6; (morphology) AB + MO3-fn1b ZDB-PUB-160526-6
- foxc1a (forkhead box C1a): (morphology) foxc1a<nju19/nju19> ZDB-PUB-171123-5
- gata1a (GATA binding protein 1a): (absent) gata1a<m651/m651> ZDB-PUB-171024-9; (morphology) WT + MO1-gata1a ZDB-PUB-101027-51
- gata2a (GATA binding protein 2a): (morphology) WT + MO1-gata2a ZDB-PUB-101027-51; (absent) WT + MO1-gata2a ZDB-PUB-101027-51
- glis1b (GLIS family zinc finger 1b): (decreased functionality) AB/TU + MO1-glis1b ZDB-PUB-190522-6; (decreased functionality) AB/TU + MO2-glis1b ZDB-PUB-190522-6
- ids (iduronate 2-sulfatase): (disorganized) ia5Tg + MO1-ids ZDB-PUB-170324-4
- itga5 (integrin subunit alpha 5): (tissue morphogenesis process quality) itga5<kt451/kt451> ZDB-PUB-190113-21
- klf2a (KLF transcription factor 2a): (morphology) klf2a<ig4/ig4> (AB) ZDB-PUB-160526-6; (morphology) WT + MO3-klf2a ZDB-PUB-101027-51; (morphology) AB + MO4-klf2a ZDB-PUB-160526-6; 4 more
- lmcd1 (LIM and cysteine rich domains 1): (closure) AB/TU + MO1-lmcd1 ZDB-PUB-150825-48; (structure) AB/TU + MO2-lmcd1 ZDB-PUB-150825-48; (functionality) AB/TU + MO2-lmcd1 ZDB-PUB-150825-48; 3 more
- lmna (lamin A): (morphology) sd2Tg; zf3671Tg + MO6-lmna ZDB-PUB-220330-10
- myh6 (myosin, heavy chain 6, cardiac muscle, alpha): (morphology) myh6<s812/s812>; ia5Tg; s849Tg ZDB-PUB-140808-4; (blood fluid flow rate) myh6<s812/s812> ZDB-PUB-140808-4; (blood circulation process quality) myh6<s812/s812> ZDB-PUB-140808-4
- nf1a (neurofibromin 1a): (decreased functionality) WT + MO1-nf1a ZDB-PUB-091215-48
- nf1b (neurofibromin 1b): (decreased functionality) WT + MO1-nf1b ZDB-PUB-091215-48
- nfatc1 (nuclear factor of activated T cells 1): (closure) nfatc1<bns276/bns276> (AB) ZDB-PUB-200221-32
- npnta (nephronectin a): (morphology) WT + MO2-npnta ZDB-PUB-111011-3; (increased length) f2Tg; s883Tg + MO2-npnta ZDB-PUB-111011-3; (increased length) WT + MO2-npnta ZDB-PUB-111011-3; 2 more
- pdcd4b (programmed cell death 4b): (constricted) TL + MO2-pdcd4b ZDB-PUB-130422-1
- pdlim7 (PDZ and LIM domain 7): (aplastic) WT + MO4-pdlim7 ZDB-PUB-091120-30
- pkd2 (polycystic kidney disease 2): (shape) pkd2<tc321/tc321> ZDB-PUB-160726-3; (morphology) pkd2<tc321/tc321>; ubs10Tg ZDB-PUB-160726-3; (morphology) pkd2<tc321/tc321> ZDB-PUB-160726-3; 1 more
- ptpn21 (protein tyrosine phosphatase non-receptor type 21): (non-functional) y1Tg + MO1-ptpn21 ZDB-PUB-071001-19
- rad21a (RAD21 cohesin complex component a): (decreased size) c262Tg + MO2-rad21a ZDB-PUB-151001-6; (non-functional) c262Tg + MO2-rad21a ZDB-PUB-151001-6; (orientation ventriculo bulbo valve) c262Tg + MO2-rad21a ZDB-PUB-151001-6
- rnf2 (ring finger protein 2): (structure) rnf2<ihb808/ihb808> (AB) ZDB-PUB-211116-10; (morphology) rnf2<ihb808/ihb808> (AB) ZDB-PUB-211116-10; (structure) rnf2<ihb806/ihb806> (AB) ZDB-PUB-211116-10; 1 more
- sema3fb (sema domain, immunoglobulin domain (Ig), short basic domain, secreted, (semaphorin) 3Fb): (asymmetrical) sema3fb<ca305/ca305> ZDB-PUB-220824-7
- si:ch73-105b23.6 (si:ch73-105b23.6): (morphology) s843Tg + CRISPR1-si:ch73-105b23.6 + CRISPR2-si:ch73-105b23.6 + CRISPR3-si:ch73-105b23.6 + CRISPR4-si:ch73-105b23.6 ZDB-PUB-220622-69; (structure) s843Tg + CRISPR1-si:ch73-105b23.6 + CRISPR2-si:ch73-105b23.6 + CRISPR3-si:ch73-105b23.6 + CRISPR4-si:ch73-105b23.6 ZDB-PUB-220622-69; (morphology) s843Tg + MO1-si:ch73-105b23.6 ZDB-PUB-220622-69; 3 more
- spaw (southpaw): (blood fluid flow rate) spaw<s457/s457> ZDB-PUB-140808-4; (morphology) spaw<s457/s457>; ia5Tg ZDB-PUB-140808-4
- tbx5a (T-box transcription factor 5a): (structure) tbx5a<m21/m21> ZDB-PUB-091120-30; (structure) tbx5a<m21/+> ZDB-PUB-091120-30
- tnnt2a (troponin T type 2a (cardiac)): (absent) s940Tg + MO1-tnnt2a ZDB-PUB-161208-1; (absent) tnnt2a<tc300b/tc300b> ZDB-PUB-171024-9
- tns1b (tensin 1b): (closure) AB/TU + MO2-tns1b ZDB-PUB-150825-48; (functionality) AB/TU + MO1-tns1b ZDB-PUB-150825-48; (structure) AB/TU + MO1-tns1b ZDB-PUB-150825-48; 3 more
- trpv4 (transient receptor potential cation channel, subfamily V, member 4): (shape) trpv4<sa1671/sa1671>; ubs10Tg ZDB-PUB-160726-3; (morphology) trpv4<sa1671/sa1671> ZDB-PUB-160726-3; (shape) trpv4<sa1671/sa1671> ZDB-PUB-160726-3; 1 more
- ugdh (UDP-glucose 6-dehydrogenase): (aplastic) ugdh<m151/m151> (AB) ZDB-PUB-970210-24; (morphology) ugdh<m310/m310> (AB) ZDB-PUB-970210-31; (aplastic) ugdh<m310/m310> (AB) ZDB-PUB-970210-24; 1 more
- unm_m27: (aplastic) unm_m27<m27/m27> (AB) ZDB-PUB-970210-24

Identifier: ZFA:0005064
Parent terms: is a heart valve; part of cardiac ventricle; part of atrium
